Organism: Mus musculus
Source: miEAA, GO Annotations indirect mature

microRNAs (51):
mmu-miR-1187, mmu-miR-1198-5p, mmu-miR-126a-3p, mmu-miR-126a-5p, mmu-miR-128-3p, mmu-miR-129-5p, mmu-miR-133a-3p, mmu-miR-150-5p, mmu-miR-155-5p, mmu-miR-181a-5p, mmu-miR-181d-5p, mmu-miR-18a-5p, mmu-miR-199a-3p, mmu-miR-210-3p, mmu-miR-27a-3p, mmu-miR-27a-5p, mmu-miR-27b-3p, mmu-miR-3074-5p, mmu-miR-30c-5p, mmu-miR-344d-3p, mmu-miR-344e-3p, mmu-miR-369-3p, mmu-miR-374b-5p, mmu-miR-374c-5p, mmu-miR-410-3p,
mmu-miR-450b-5p, mmu-miR-452-5p, mmu-miR-466a-5p, mmu-miR-466d-5p, mmu-miR-466e-5p, mmu-miR-466f, mmu-miR-466f-3p, mmu-miR-466f-5p, mmu-miR-466h-5p, mmu-miR-466i-5p, mmu-miR-466j, mmu-miR-466k, mmu-miR-466l-5p, mmu-miR-466m-5p, mmu-miR-466n-5p, mmu-miR-466p-5p, mmu-miR-467e-5p, mmu-miR-467h, mmu-miR-511-3p, mmu-miR-653-5p, mmu-miR-669f-3p, mmu-miR-669m-5p, mmu-miR-677-5p, mmu-miR-691, mmu-miR-875-3p,
mmu-miR-9-5p

microRNA set: negative regulation of granulocyte differentiation (GO:0030853)
